# ZNF488 (zinc finger protein 488)

Organism: Homo sapiens
Source: ChEA3 tissue library, colon
Content: genes co-expressed with the factor in samples of this tissue

Co-expressed genes (300):
ERICH4, SLC46A1, MRGBP, REEP6, CEACAM18, SEC14L2, TPI1, WWC1, AC007325.2, KHK, SLC5A9, C17orf78, AHCY, CDC25C, GPI, SLC4A2, E2F1, SQLE, TRNP1, OAT, AURKA, AGRN, SCARB1, AJUBA, SHMT1,
GAPDH, SORD, LSM14B, CERS2, SOAT2, ENO1, MYRF, KIF2C, SMIM24, PSMA7, GPD1, CYP2C19, RAD54L, SIGMAR1, CKS2, DEPDC1B, HOXC5, NIPSNAP1, CCT7, SUSD2, CDR2L, PRODH, MRPL45, CDCA5, TOMM40,
NCAPD2, S100G, TMEM97, CDCA8, GEMIN8P4, SP6, BOD1, SELENOI, ANO6, KIF4A, BCL2L1, MRPL49, KNSTRN, DHDH, HDGF, CSE1L, YTHDF1, PGAM1, AL135787.1, PRB3, HAPLN4, PRDX1, FOXM1, ZMYND19, DPP4,
SLC28A1, TPX2, TOMM34, TMEM41A, CENPH, CREB3L3, PRC1, CDK1, FBL, PPIA, RP1-95L4.4, PPM1G, ENTR1, USP5, HMMR, SC5D, GSTA1, GRAMD1B, GCSHP5, SMS, PDX1, LACTB2, CDC6, ALDOB, SLC25A1,
RAD51AP1, RUVBL2, ENPP7, SSRP1, NPC1L1, PRMT1, GALNT14, NPM1, CDK4, LRRC42, MYRFL, CCNB1, GPT2, MYBL2, DEPDC7, AQP10, HDAC3, IRAK1, NIPA1, WDR5, SLC15A1, SFXN1, LDHB, AC004967.7, GATA4,
LRRC20, WDR45B, UBA2, MCM6, STK32C, ESPL1, PIGW, PERM1, PDRG1, CCT6A, PHGDH, RARS1, MAD2L1, NTF4, NCAPH, TKFC, CENPW, RBP2, SLC35B2, CENPV, POP7, PTPMT1, CEP55, SLC2A2, TNFRSF12A,
CKAP5, PPP1R14B, NCAPD3, WDR54, PFKFB4, RACGAP1, TEAD4, MRTO4, RAD23B, CCT4, LDHA, DNAJB3P, ETV4, PDAP1, RP3-426I6.2, KRT80, GJC2, KPNB1, ASAH2, PLAAT3, AP1S1, TM4SF4, CDC45, CCT8, NCAPG2,
ARHGAP11A, PIMREG, ATRN, TMPRSS15, MANEAL, PEX5, CCT2, CBX1, UBE2M, B4GALT6, CIAO1, SLBP, TFDP1, FBP1, API5, MCM7, SAPCD2, NAA10, RP4-800G7.1, ABCB6, TLCD1, PEPD, LMTK3, BUB1, AADAC,
AC114812.10, SNRPB, BUD13, KIFC1, AK4, TMEM198, HPDL, DDIAS, TM7SF2, CCNF, UGT1A2P, USP14, STIP1, PFN2, SFXN3, MLN, CNOT6, XPO5, SKP2, CCT5, APOC3, RPS21, CDC25A, CDH16, HEBP1,
PALM3, GMPS, FEN1, EFTUD2, NCAPG, RPA1, PPL, POLR2C, PHF19, NT5DC1, PCYT2, TIMM23, STX1A, SPAG5, MRM2, RAN, TKT, FAM241B, CSNK2A1, SHMT2, GANAB, RMDN3, ATIC, POC1A, SNRNP200,
CKAP2L, PAICS, NOP2, FUOM, TYMS, MAP3K9, CDK2, VSIG10L, MB21D2, MTND4P20, OGDHL, CDC7, RP11-400G3.5, PPP2R5D, HSPD1, ATAD3A, PGD, GPX4, CENPA, CLNS1A, ADIPOR2, UGT1A5, ORC1, CDC20, SS18L1,
AC004381.6, FBXO2, FLVCR1, CCNA2, GIP, RP1-228P16.1, GLO1, G6PD, TRIP13, PSMB7, NTAQ1, PLEKHN1, CSTF2, MLF2, CLCN5, GID8, RNASEH2A, SFRP5, TUBG1, PSMD11, CENPO, TXLNG, AEN, PRH1-PRR4, HOXC13
